phosphate ion transmembrane transport
Gallus gallus, Gene Ontology annotations

The process in which a phosphate is transported across a membrane.

Identifier: GO:0035435
Synonyms: phosphate ion membrane transport
Parent terms: is a phosphate ion transport; is a transmembrane transport
Child terms with annotated genes: phosphate ion export across plasma membrane (1); mitochondrial phosphate ion transmembrane transport (1)
Aspect: biological process
Evidence codes: IBA biological aspect of ancestor; IEA electronic annotation

Genes annotated directly (4):
- ANKH (ANKH inorganic pyrophosphate transport regulator): involved in, IEA
- SLC37A1 (solute carrier family 37 member 1): involved in, IBA; IEA
- VDR (vitamin D (1,25- dihydroxyvitamin D3) receptor): involved in, IEA
- XPR1 (xenotropic and polytropic retrovirus receptor 1): involved in, IEA

Genes annotated directly: involved in, IBA (5):
SLC20A1 SLC20A2 SLC25A10 SLC25A3 SLC37A4
